Phenotype: abolished reticulophagy during cellular response to endoplasmic reticulum stress
Species: Schizosaccharomyces pombe
Database: PomBase single-locus phenotype annotations
Description: A cellular process phenotype observed in the vegetative growth phase of the life cycle in which autophagic degradation of the endoplasmic reticulum does not occur during a cellular response to endoplasmic reticulum stress.
Identifier: FYPO:0007447
Synonyms: abolished endoplasmic reticulum autophagy during cellular response to endoplasmic reticulum stress; abolished ER autophagy during cellular response to endoplasmic reticulum stress; abolished ER-phagy during cellular response to endoplasmic reticulum stress; abolished reticulophagy during cellular response to endoplasmic reticulum stress during vegetative growth; abolished reticulophagy during cellular response to ER stress; reticulophagy abolished during cellular response to endoplasmic reticulum stress
Parent terms: is a abnormal reticulophagy during vegetative growth

Genes whose perturbation gives this phenotype (5):
- atg11 (autophagy associated protein kinase regulator Atg11): atg11(522-552) (partial_amino_acid_deletion, Not assayed or wild type, Western blot assay) PMID:32909946; atg11delta (deletion, Western blot assay) PMID:32909946
- atg8 (autophagy-associated protein Atg8): atg8delta (deletion, microscopy) PMID:37553386
- epr1 (ATPase co-chaperone protein): epr1delta (deletion, microscopy) PMID:37553386
- hva22 (ER membrane organization protein, HVA22/TB2/DP1 family protein): yep1delta(114-150) (partial_amino_acid_deletion, Not assayed or wild type, Western blot assay) PMID:37939137; hva22delta (deletion, Western blot assay) PMID:37939137; hva22delta (deletion, microscopy) PMID:37939137; 6 more
- ire1 (serine/threonine protein kinase Ppk4): ire1delta (deletion, Western blot assay) PMID:32735772
